Organism: Homo sapiens
Source: miEAA, miRTarBase mature

microRNAs (29):
- hsa-miR-1321
- hsa-miR-149-3p
- hsa-miR-205-5p
- hsa-miR-2114-3p
- hsa-miR-3145-5p
- hsa-miR-3148
- hsa-miR-335-5p
- hsa-miR-4432
- hsa-miR-4662a-5p
- hsa-miR-4668-5p
- hsa-miR-4728-5p
- hsa-miR-4739
- hsa-miR-4756-5p
- hsa-miR-499a-5p
- hsa-miR-519d-5p
- hsa-miR-548ac
- hsa-miR-548bb-3p
- hsa-miR-548d-3p
- hsa-miR-548h-3p
- hsa-miR-548z
- hsa-miR-6507-5p
- hsa-miR-6767-3p
- hsa-miR-6785-5p
- hsa-miR-6823-3p
- hsa-miR-6883-5p
- hsa-miR-6895-5p
- hsa-miR-8063
- hsa-miR-8087
- hsa-miR-873-5p

microRNA set: CFAP65
